Organism: Homo sapiens
Source: miEAA, NPInter mature

microRNAs (41):
- hsa-miR-1226-3p
- hsa-miR-1248
- hsa-miR-1257
- hsa-miR-129-2-3p
- hsa-miR-1293
- hsa-miR-138-2-3p
- hsa-miR-1825
- hsa-miR-183-3p
- hsa-miR-192-3p
- hsa-miR-193b-3p
- hsa-miR-19a-3p
- hsa-miR-19b-1-5p
- hsa-miR-19b-2-5p
- hsa-miR-3065-3p
- hsa-miR-3184-3p
- hsa-miR-3189-3p
- hsa-miR-3192-5p
- hsa-miR-326
- hsa-miR-330-3p
- hsa-miR-338-3p
- hsa-miR-4282
- hsa-miR-4289
- hsa-miR-4303
- hsa-miR-4314
- hsa-miR-4323
- hsa-miR-4330
- hsa-miR-448
- hsa-miR-450b-3p
- hsa-miR-489-3p
- hsa-miR-507
- hsa-miR-513a-3p
- hsa-miR-518a-3p
- hsa-miR-527
- hsa-miR-532-3p
- hsa-miR-557
- hsa-miR-569
- hsa-miR-583
- hsa-miR-626
- hsa-miR-654-3p
- hsa-miR-664a-3p
- hsa-miR-892b

microRNA set: TRO
